# mitochondrial DNA depletion syndrome 6

Organism: Saccharomyces cerevisiae S288C
Source: Alliance of Genome Resources disease annotations
Evidence codes: IEA electronic annotation; IMP mutant phenotype; ISS sequence or structural similarity

A mitochondrial DNA depletion syndrome that is characterized by infantile onset of progressive liver failure, often leading to death in the first year of life, and has material basis in autosomal recessive inheritance of homozygous or compound heterozygous mutation in the mitochondrial inner membrane protein MPV17 gene on chromosome 2p23.

Associated genes (1):
- SYM1 (ethanol metabolism protein): implicated, IMP PMID:30273399; IMP PMID:34830106; ISS based on MPV17 (Hsa) PMID:30273399; 1 more | implicated via orthology, IEA based on MPV17 (Hsa), Mpv17 (Dme)

Identifier: DOID:0080125
Synonyms: mitochondrial DNA depletion syndrome 6 (hepatocerebral type); MPV17-associated hepatocerebral MDS; MPV17-related hepatocerebral mitochondrial DNA depletion syndrome; MPV17-RELATED MITOCHONDRIAL DNA MAINTENANCE DEFECT; MTDPS6; Navajo familial neurogenic arthropathy
Parent terms: is a autosomal recessive disease; is a mitochondrial DNA depletion syndrome; is a liver disease; is a peripheral nervous system disease; is a Nervous System Heredodegenerative Disorders
